# positive regulation of protein localization to cell-cell junction

Organism: Canis lupus familiaris
Source: Gene Ontology annotations
Aspect: biological process
Evidence codes: IEA electronic annotation

Any process that activates or increases the frequency, rate or extent of protein localization to cell-cell junction.

Genes annotated directly (2):
- DSG2 (desmoglein 2): involved in, IEA
- PECAM1 (platelet and endothelial cell adhesion molecule 1): involved in, IEA

Further genes annotated to more specific terms (1):
- DSG3 (desmoglein 3)

Identifier: GO:0150107
Parent terms: is a regulation of protein localization to cell-cell junction; is a positive regulation of protein localization
Regulates: positively regulates protein localization to cell-cell junction
Child terms with annotated genes: positive regulation of protein localization to adherens junction (1)
